Disease: Megakaryoblastic acute myeloid leukemia with t(1;22)(p13;q13)
Species: Homo sapiens
Database: Orphanet rare diseases and associated genes
Description: Megakaryoblastic acute myeloid leukemia with t(1;22)(p13;q13) is a rare subtype of acute myeloid leukemia with recurrent cytogenetic abnormalities characterized by clonal proliferation of myeloid blasts with predominantly megakaryoblastic differentiation in the bone marrow and blood, often with extensive infiltration of the abdominal organs. It occurs typically in infants and usually presents with hepatosplenomegaly, anemia, thrombocytopenia and nonspecific symptoms related to ineffective hematopoiesis (fatigue, bleeding and bruising, recurrent infections). Myelofibrosis and fibrosis of other infiltrated organs is also characteristic of this disease.
Identifier: ORPHA:402023
Parent terms: is a Acute myeloid leukemia with recurrent genetic anomaly

Associated genes (2):
- MRTFA (myocardin related transcription factor A): part of a fusion gene, PMID:19357394
- RBM15 (RNA binding motif protein 15): part of a fusion gene, PMID:19357394
